Organism: Homo sapiens
Source: ChEA3 tissue library, upper GI
Content: genes co-expressed with the factor in samples of this tissue

Co-expressed genes (300):
NCF2, CD14, HLA-DRA, HLA-DQB1, HLA-DRB1, PTPN6, LAPTM5, CYBB, PTPRC, HLA-DPA1, HLA-DMB, CXCL16, SAMSN1, MCL1, HLA-DRB4, PARVG, CD53, HLA-DRB3, CD74, CTSB, CASP1, C3AR1, LGMN, FTL, GJA1,
TRIB1, PFKFB3, OSMR, COL7A1, BMS1P16, CXCL8, TBXAS1, SPNS3, SAT1, C1QB, MTHFD2, SMAP2, HCLS1, LIF, SRGN, CEBPB, PILRA, EMB, C1QC, CEACAM4, HAS3, MBD2, MNDA, CTTN, RNPS1,
CCR2, SLC20A1, LILRB3, SESN1, HIF1A, HLA-DPB1, C19orf84, CD4, ARHGAP45, RP11-43D4.2, CSNK1G2, PSAP, STAB1, IL18RAP, NAMPT, HLA-DMA, C11orf91, MAFB, BAIAP2, THEMIS2, CD44, CD300A, JAML, C1QA, THBD,
BCAP31, ITGAM, VSIR, UBC, FYB1, STXBP2, CYTH1, TPT1, MTMR1, TNS4, AIF1, RASSF4, CHRNA6, LCP2, MPEG1, TLR4, ITGA2, CLIP4, CYTIP, FAM78A, MFSD2A, GTF3C2, SH3RF3, HSPD1P10, EPB41L3,
PMAIP1, S100A3, SRXN1, NLRC4, LTO1, ANXA2, DMRTA2, CTSZ, RP11-471L13.3, CXCL3, FGR, CXorf58, CTAGE8, DCP1B, TREM1, PGK1, RP11-295P9.2, EPHA2, CAPZB, CAB39, YES1P1, DOK2, LAMB3, HLA-E, MERTK,
PREX1, RBP4, TM4SF1, OVOL2, CTB-60B18.23, SLC9B1, NPM1P51, RPN1, OGDH, GNA15, AC073264.10, TAB2, BOP1, CLEC10A, PLAU, DLST, NPL, CCL3L3, CD163L1, SLC16A3, RP11-122G18.9, GADD45A, MX1, FERMT3, NCF1C,
CCDC71, ANO9, PRR13P2, FOXN2, SDC1, SETP11, SUB1P1, APH1A, TIPE2, JAG1, RP11-374M1.9, CD163, RP11-129H15.4, IFFO2, CXCL9, AREG, ALDH3A2, SLC49A4, IL1R2, ALOX5AP, WDR1, ACTR2, AOAH, SLC1A3, RP5-836E8.1,
EZR, ITGA3, C12orf56, HSPD1P11, SH3TC1, GJB3, B3GNT5, OR7E106P, CD200R1, CPVL, CDC37, ETF1, NFKB2, ELOVL1, GIT1, SERPINB5, PIK3IP1, GPNMB, RP11-2G17.1, SLC2A3, RASGRP2, NFE2L3, RP11-667M19.1, VASP, P4HB,
AQP9, ADAP2, SPHK1, PITPNB, CEBPA, SNX11, SIGLEC12, MAP3K8, TRIM66, CXCL5, ITPR2, KCNK13, CSF1R, CHMP4B, MS4A7, FURIN, ELL2, FLII, MS4A6E, FTH1, LYPLA1, ACTN4, TLR8, RPL21P104, DDX5,
RGS1, CDCP1, ARHGDIB, BHLHE40, SPI1, TYMP, SYPL1, EBI3, CD86, SLC20A2, ALDOA, THBS1, RNASE6, MAT2A, ZMYND15, TLR2, CSF2RB, AC000095.9, IL4R, RP11-613M10.9, C20orf202, HK1, CXCL1, NQO1, RP3-341D10.1,
NPAS2, HMGN1P38, CARD16, DENND3, NFKB1, RPLP1P13, LY86, GNS, SEC61A1, ASNSP1, RPL21P5, PHLDA1, GIMAP5, TCP1P1, NOP16, LIMK2, ARRDC2, RUBCNL, PKP1, DIAPH1, TRAF7, PTPN13, SIRPA, PGD, EMILIN2,
RP4-738P11.3, MARK2, PFKP, RP4-583P15.14, TET3, JUP, TDO2, EVI2A, BICD2, GRN, DDX60L, IRX4, SRMS, HTATIP2, HBEGF, NNMT, TCAP, PPP1R13L, MYL12A, ALS2CL, EHD4, CCL24, SHB, NDFIP2, LDLR

Transcription factor: ETS2 (ETS proto-oncogene 2, transcription factor)
